Organism: Mus musculus
Source: Gene Ontology annotations
Aspect: biological process
Evidence codes: IBA biological aspect of ancestor; IDA direct assay; IEA electronic annotation; IMP mutant phenotype; IPI physical interaction; ISO sequence orthology; ISS sequence or structural similarity; TAS traceable author statement

Genes annotated directly (11):
- Hace1 (HECT domain and ankyrin repeat containing, E3 ubiquitin protein ligase 1): involved in, ISS; IBA; IEA; ISO
- Stx3 (syntaxin 3): involved in, ISO; IEA
- Bloc1s6 (biogenesis of lysosomal organelles complex-1, subunit 6, pallidin): acts upstream of or within, IPI with Stx12 PMID:10610180
- Dcstamp (dendrocyte expressed seven transmembrane protein): involved in, IDA PMID:16061724; IMP PMID:16937266; IMP PMID:17164993
- Adam8 (a disintegrin and metallopeptidase domain 8): involved in, TAS PMID:11341326
- Anxa7 (annexin A7): involved in, ISO; IEA
- Chp1 (calcineurin-like EF hand protein 1): involved in, ISS
- Vamp2: acts upstream of or within, IMP PMID:15920476 | involved in, IEA
- Stx4a (syntaxin 4A (placental)): involved in, ISO; IEA
- Vps33b (vacuolar protein sorting 33B): involved in, IEA; ISO
- Uso1 (USO1 vesicle docking factor): involved in, IBA; ISO

Genes annotated directly: involved in, ISO (4):
- Rab5a (RAB5A, member RAS oncogene family)
- Vamp8
- Snap23 (synaptosomal-associated protein 23)
- Nsfl1c (NSFL1 (p97) cofactor (p47))

Genes annotated directly: involved in, IEA (11):
Bet1l, Opa1, Pick1, Snap25, Snap91, Stx18, Use1, Vamp1, Vamp3, Vamp4, Vti1a

Genes annotated directly: involved in, IBA (4):
Fer1l5, Myof, Dysf, Huwe1

Further genes annotated to more specific terms (116):
Ankfy1, Arl8b, Atl1, Atl2, Atl3, Atp13a2, AU040320, BC051665, Bet1, Bnip1, C2cd5, C9orf72, Cav2, Chmp1a, Chmp1b, Chmp1b2, Chmp2a, Chmp2b, Chmp3, Chmp4b, Chmp4c, Chmp5, Chmp6, Chmp7, Cln3,
Cltrn, Cts3, Cts8, Ctsj, Ctsm, Diaph3, Eea1, Epg5, Gas6, Gnai3, Gosr1, Gosr2, Lmx1b, Myh10, Myh9, Nectin2, Nkd2, Pikfyve, Pip4k2a, Pip4k2b, Pip4k2c, Pla2g5, Plekhm1, Plekhm2, Prrt2,
Rab14, Rab20, Rab2a, Rab34, Rab39a, Rab4b, Rab7, Rab7b, Rab8a, Rubcnl, Rufy1, Rufy4, Samd9l, Sec22b, Snap29, Snap47, Snapin, Snca, Snph, Sox30, Spg11, Stx11, Stx12, Stx16, Stx17,
Stx19, Stx1a, Stx1b, Stx2, Stx5a, Stx6, Stx7, Stx8, Stxbp1, Stxbp2, Stxbp6, Syde1, Syt1, Syt11, Syt4, Syt7, Tgfbrap1, Tlk1, Tmem175, Tom1, Tprg1l, Trarg1, Unc13a, Uvrag, Vamp7,
Vamp9, Vav3, Vcpip1, Vps11, Vps16, Vps18, Vps33a, Vps39, Vps41, Vps4a, Vps8, Vti1b, Yipf4, Yipf5, Yipf7, Ykt6

GO term: membrane fusion
The membrane organization process that joins two lipid bilayers to form a single membrane.
Identifier: GO:0061025
Synonyms: cellular membrane fusion
Parent terms: is a membrane organization
Child terms with annotated genes: membrane fusion involved in acrosome reaction (1); fusion of virus membrane with host plasma membrane (7); organelle membrane fusion (122)
